Dental Caries
Homo sapiens, Harmonizome dataset DisGeNET Gene-Disease Associations

Localized destruction of the tooth surface initiated by decalcification of the enamel followed by enzymatic lysis of organic structures and leading to cavity formation. If left unchecked, the cavity may penetrate the enamel and dentin and reach the pulp. The three most prominent theories used to explain the etiology of the disease are that acids produced by bacteria lead to decalcification; that micro-organisms destroy the enamel protein; or that keratolytic micro-organisms produce chelates that lead to decalcification. (Experimental Factor Ontology, EFO_0003819)

Link: https://www.disgenet.org/browser/0/1/0/C0011334
Set type: disease
Association: gene-disease associations curated from genetic association studies
Measurement: genetic association by data aggregation from genome-wide association and other genetic association studies

Genes (311):
AAK1, ABCG2, ABL1, ACE, ACTN2, ADAMTS3, ADCY3, ADGRV1, ADHFE1, ADM, AGA, AGRP, AKT1, ALK, ALLC, ALPL, AMBN, AMELX, AP3B1, AQP5, ARTN, ARVCF, ATP2B3, ATP6V0A2, ATP6V1A,
ATP6V1E1, ATR, ATXN7L1, BAZ1B, BCAR1, BCOR, BCORL1, BDNF, BMP2, BMP4, BMP7, BPIFA1, BTF3, C4BPA, C5AR2, CA12, CA2, CA6, CACNA1E, CALCR, CALML3, CALR, CAMP, CAST, CAV1,
CCL28, CCN2, CCR6, CD14, CD5L, CD69, CD79A, CDC14A, CDH1, CDH11, CDH3, CDH9, CDKN3, CELF4, CLCN7, CLIP2, CNNM4, COG6, COL17A1, COL3A1, COL7A1, COMT, COTL1, COX4I2, CREBZF,
CRLF1, CRP, CSE1L, CSRP3, CTC1, CTNNB1, CTNND1, CTSK, CXCL10, CXCL8, CXCR1, CXCR2, CYLD, DCD, DEFB1, DEFB103A, DEFB103B, DKC1, DLX3, DMP1, DNAJC21, DNMT1, DSPP, DYRK3, EFL1,
EFS, ELANE, ELN, ENAM, EP300, ERCC2, ERCC3, ERCC6, ERCC8, ESR1, ESRRB, F8, FAM111A, FCN2, FERMT1, FGF10, FGF3, FGFR2, FGFR3, FOXO3, GALK2, GALNS, GFAP, GH1, GHR,
GJA1, GJB2, GJB6, GLB1, GLUL, GNAS, GNAT3, GP1BB, GRM1, GSS, GTF2E2, GTF2H5, GTF2I, GTF2IRD1, HIRA, HLA-DRB1, HNRNPK, HOXB3, IDUA, IFIH1, IFT52, IK, IL10, IL1B, IL1RN,
IL32, IL4, IL6, INHBA, IRF5, IRF6, ITGAL, ITGB4, ITPKB, JMJD1C, KCNJ3, KLK4, KPNA4, KRT14, KRT16, KRT17, KRT6A, KRT6B, KRT6C, KRT75, LAMA3, LAMB3, LAMC2, LIMK1, LOC102723407,
LOC102724971, LPO, LRWD1, LTF, LUM, LYZL2, MAMSTR, MAPRE2, MBL2, MBTPS2, MMP1, MMP13, MMP2, MMP20, MMP3, MMP8, MMP9, MPLKIP, MPPED2, MSN, MT-CO1, MT-CO2, MT-CO3, MT-ND1, MT-ND4,
MT-ND5, MT-ND6, MTM1, MTMR3, MUC19, MUC5B, MUC7, MYO7A, NECTIN1, NEDD9, NEO1, NHP2, NHS, NOCT, NOP10, NPEPPS, OCRL, OFD1, OPA1, P2RY2, PARN, PAX1, PBX3, PDZD7, PDZK1IP1,
PEPD, PERP, PIF1, PIGA, PLA2G6, PLEC, PLEKHO1, PPP1CB, PPRC1, PRB3, PRH1, PRH2, PROM1, PRUNE2, PTCH1, PTCH2, PTEN, RBM28, RFC2, RHCG, RNF113A, RPS6KA2, RREB1, RTEL1, RUNX2,
S100A1, S100B, SBDS, SEC23A, SEC24C, SERPINF2, SFRP4, SGMS2, SHOC2, SIRAL2, SLC24A4, SLC25A20, SLC25A32, SLC2A2, SLC2A4, SLC6A8, SMIM10L2A, SMIM10L2B, SPP1, SQSTM1, SRGN, SRP54, SRSF10, STAG1, SUFU,
SYT14, TAC1, TAS1R2, TAS1R3, TAS2R38, TBCE, TBL2, TBX1, TCIRG1, TERT, TFIP11, TGFB1, THOC6, TIMP2, TINF2, TMEM219, TMEM59L, TMTC3, TNF, TNFSF11, TP63, TRIM46, TRPS1, TRPV3, TUFT1,
TXN, UBE3B, UFD1, USB1, USH2A, VDR, VPS13B, WHRN, WNT10A, WRAP53, ZNF98
